Transcription factor: MXD3 (MAX dimerization protein 3)
Species: Homo sapiens
Database: ChEA3 tissue library, all tissues
Content: genes co-expressed with the factor in samples of this tissue

Co-expressed genes (300):
CIMIP2A, CYCSP35, TRMT112P3, LSMEM2, MMACHC, TAF10, GEMIN2, UBA52, GRK6, TYMS, UBE2C, DSN1, DDTL, TROAP, MTCYBP7, PRKRIP1, EIF5AL1, CTD-2643K12.1, P2RY11, RPS28, CDT1, GTSE1, RPL17-C18orf32, JMJD8, PSMD12P1,
ZNF646, CENPW, AURKA, RNASEK-C17orf49, RPL36, FAM157A, AURKB, ADGRG3, PRICKLE4, ECI1, CDCA3, TEDC1, RARA, TMA7, ATP5MF, EMG1, POLR2L, CEACAM3, RMND5B, UBE2S, ZDHHC18, MMP25, DUX4L18, RAD9A, UBBP3,
GLT1D1, BOLA2, NADK, RP11-206L10.2, AURKAIP1, BRICD5, SNRPF, ABTB1, AC007192.4, SLIRP, HMGB2, FPR1, NFAM1, PHOSPHO1, FCN1, RPS26, TRMT112, TREML2, CXCR1, DHX34, LTB4R, SIGLEC5, PGLYRP1, GADD45GIP1, CDCA8,
ADGRV1, SLC19A1, RNASEH2C, UQCC2, RPL28, TXN2, NCF1B, WAS, SNX22, SHKBP1, MSRB1, ABCA7, CSF3R, RP4-583P15.15, TNFRSF10C, EME2, PRELID1, KIF22, S100A9, MYO1F, TMEM223, MRPL20, ATG16L2, FAM209A, CDK11B,
NDUFS6, DUS1L, RASGRP4, ADAM8, PLK1, UBALD2, NCF1, LDLRAD2, PIMREG, RP4-669L17.8, DOK3, RPL36A, CHCHD1, ANKRD19P, ITFG2, RP11-848G14.5, ZNF653, CENPA, CATSPERH, GTF2IP20, FMNL1, THAP7, NBEAL2, FRAT1, CDC20,
POLR2E, RAB24, CKS2, PKMYT1, RPL32, TMEM258, P2RY13, VSIR, PROK2, ARRB2, TACC3, AC018755.18, AP5B1, UQCC3, CKS1B, GATC, SLC12A9, ZDHHC19, TOP2A, NPRL3, LRCH4, LILRB3, YIPF2, RP11-486M3.3, SUMO1P1,
TRAPPC14, CXCR2, RPL38, RP11-1212A22.4, POU5F1B, ESPL1, NPIPB15, UQCRQ, EFHD2, ALOX5, H2AX, TIMM13, POC1A, PRR30, PADI4, HCK, ZFPM1, FFAR2, SAMD11, RPL35A, RPS8, ZNF276, CCNA2, RP11-315D16.2, FPR2,
SPI1, LILRA6, HJURP, CBY2, FUT7, LILRA2, PTCD1, NCAPH, RP11-2C24.9, NCF4, NACA4P, PGP, PHYKPL, IFITM2, KIF2C, CMTM7, R3HDM4, CORO1A, SNRPG, FBRS, PPP1R21, DEK, APRT, ANP32B, RNF151,
IMPDH1, PRMT2IP, OIP5, GOLGA6L7, RP11-578F21.4, OAZ1, RPL36AL, PIK3CD, TSSK6, BUB3, THEMIS2, SIRPD, APOBR, CCDC88B, LELP1, GCC1, C8orf82, XPO6, TREX2, RPL36A-HNRNPH2, CFP, PPP1R2C, MALSU1, CTU1, VASP,
MNDA, HBM, PKDREJ, SECTM1, LLNLF-173C4.2, RP11-404K5.2, EME1, ELOB, GPSM3, IL17RA, CSF2RB, SLC6A10P, GARIN5B, SNRPD3, RPLP1, CAPZA3, TMCO5B, GFER, SPATA3, VNN2, DNLZ, FAM110A, NCF1C, ACTL7B, ANKRD13D,
CYBC1, PLP2, CSNK1G2, ZMYND15, RP11-104H15.12, ANAPC11, TMEM191C, UNC13D, MRPL51, C10orf62, TCIRG1, UQCR10, RP11-566K19.5, TMEM31, GMIP, ARHGAP9, ADGRE5, PRC1, SAPCD2, AC105339.1, C20orf141, TIMM8B, GRK2, MRPL14, SH2D7,
CNPY3, ATP6V1C2, S100A8, CDKN3, TLR9, NUSAP1, RP11-457D20.2, TMEM191A, ICAM3, TRABD, SGO1, PCSK4, APOBEC3A, IRX6, TIMM10, FCGR3B, SPACA4, RECQL4, STPG3, TBC1D28, AXDND1, RGS14, ZNF687, UBQLN3, NT5DC4
